Gene list: hspg2
Organism: Homo sapiens
Source: Harmonizome dataset GeneRIF Biological Term Annotations
Set type: biological term
Association: gene-biological term associations from literature-supported statements describing functions of genes
Measurement: association by literature curation
heparan sulfate proteoglycan 2. This gene encodes the perlecan protein, which consists of a core protein to which three long chains of glycosaminoglycans (heparan sulfate or chondroitin sulfate) are attached. The perlecan protein is a large multidomain proteoglycan that binds to and cross-links many extracellular matrix components and cell-surface molecules. It has been shown that this protein interacts with laminin, prolargin, collagen type IV, FGFBP1, FBLN2, FGF7 and transthyretin, etc., and it plays essential roles in multiple biological activities. Perlecan is a key component of the vascular extracellular matrix, where it helps to maintain the endothelial barrier function. It is a potent inhibitor of smooth muscle cell proliferation and is thus thought to help maintain vascular homeostasis. It can also promote growth factor (e.g., FGF2) activity and thus stimulate endothelial growth and re-generation. It is a major component of basement membranes, where it is involved in the stabilization of other molecules as well as being involved with glomerular permeability to macromolecules and cell adhesion. Mutations in this gene cause Schwartz-Jampel syndrome type 1, Silverman-Handmaker type of dyssegmental dysplasia, and tardive dyskinesia. Alternative splicing of this gene results in multiple transcript variants. [provided by RefSeq, May 2014] (NCBI Entrez Gene Database, 3339)

Genes (6):
HSPG2, MIR633, CELA1, VCAN, APOE, KCNK5
